# protein N-linked glycosylation

Organism: Homo sapiens
Source: Harmonizome dataset GO Biological Process Annotations 2023
Set type: biological process
Association: gene-biological process associations from curated gene annotations
Measurement: association by literature curation

A protein glycosylation process in which a carbohydrate or carbohydrate derivative unit is added to a protein via the N4 atom of peptidyl-asparagine, the omega-N of arginine, or the N1' atom peptidyl-tryptophan. (Gene Ontology, GO_0006487)

Genes (65):
ALG1, ALG10, ALG10B, ALG11, ALG12, ALG14, ALG3, ALG5, ALG6, ALG8, ALG9, B4GALNT2, B4GALT1, B4GALT7, DAD1, DDOST, DERL3, DOLPP1, DPAGT1, DPM1, ENTPD5, FUT3, FUT5, FUT6, FUT8,
FUT9, GAL3ST1, GFPT1, GFPT2, KRTCAP2, MAGT1, MAN1C1, MGAT1, MGAT2, MGAT3, MGAT4A, MGAT4B, MGAT4C, MGAT4D, MGAT5, MGAT5B, MLEC, MOGS, MPDU1, NUDT14, OST4, OSTC, PDCD6, PGM3, PMM1,
PMM2, PSMD2, RPN2, SLC39A8, SRD5A3, ST3GAL1, ST6GAL1, STT3A, STT3B, TMEM165, TMEM258, TUSC3, UBE2J1, UGGT1, UGGT2

Link: http://amigo.geneontology.org/amigo/term/GO_0006487
